# Carcinoma Testes

Organism: Homo sapiens
Source: Harmonizome dataset DisGeNET Gene-Disease Associations
Set type: disease
Association: gene-disease associations curated from genetic association studies
Measurement: genetic association by data aggregation from genome-wide association and other genetic association studies

Genes (10):
BCL2 STAR TBC1D9 NANOG NR0B1 TP53 DDX1 ABCB1 SMUG1 SLC5A5

Link: https://www.disgenet.org/browser/0/1/0/C0677483
